Organism: Homo sapiens
Source: ChEA3 tissue library, ovary
Content: genes co-expressed with the factor in samples of this tissue

Co-expressed genes (300):
XRCC3, ARHGDIA, SGTA, ATAD3A, NCLN, MAP3K11, MON1A, TMEM250, PTBP1, E2F1, BOP1, TUBB4B, RECQL4, NOC2L, NDOR1, SART1, RABL6, PRPF19, H2AX, NAA10, TTLL12, GRWD1, TRIM28, MRPS2, WDR5,
INPP5E, PLK1, QSOX2, DDX56, NSMF, RBM14, LMNB2, GFER, SRM, STUB1, CHMP1A, MLLT1, PELP1, SOCS1, RUVBL2, SPINDOC, ZNF598, PHF19, TOP3A, LRRC59, POLD1, FZR1, NUDC, PPRC1, TONSL,
RANBP10, FBXW5, ATG4B, MED22, NOC4L, EIF3B, HGS, DAZAP1, SLC52A2, TEAD4, ACOT7, ZNF787, RP11-104G3.7, DPM2, SURF6, RNF166, AC002985.3, MCM5, SIPA1, EIF5A, CCDC137, DAGLA, KHSRP, TPRN, NELFB,
TK1, PPAN, FOSL1, SIRT6, MAP2K2, UBE2SP2, MRPL4, TCOF1, CDC20, FAM50A, CNTROB, SIGMAR1, SSNA1, CAPN15, RNPS1, IFRD2, DOHH, WDR18, CCDC86, CACTIN, INCENP, CEP131, ENTR1, CENPO, NLE1,
HMGA1, HNRNPM, PKMYT1, CTD-2021A8.3, CLUH, RNF126, AKT1S1, AC064836.3, STIP1, ZGPAT, RRS1, GTF2F1, CDK11B, PDLIM7, RP11-261C10.7, PPP6R1, XPO6, PXN, MIGA2, BAG6, BRAT1, FAM222A, TMEM214, MPRIP, UHRF1,
PFN1, FAM234A, PRMT1, FANCA, CDC42EP2, DAPK3, SLC19A1, SRRT, AP1B1, RPS6KA4, GIT1, PRR14, DUS3L, POLR2J4, ZMYND19, ARFIP2, ADRM1, TAF6L, MRPL12, THOP1, RAB1B, MXD3, TUBG1, CTB-50L17.10, HAUS7,
CDC37, RRP1, KATNB1, KLF16, TMEM161A, PMPCA, OGFOD3, NT5C, EMC8, CDT1, HOXC6, SF3A2, C11orf68, RP11-390K5.1, DLGAP4, BCAT2, EGFL7, WRAP53, CCM2, STK40, CCAR2, EWSR1, MCM2, GPS1, EPN1,
CIZ1, SMTN, UBE2S, NAA40, PPP1R9B, CDCA5, HNRNPA0, SENP3, SAPCD2, G6PC3, TNIP1, LMNA, NRGN, IER5, FEN1, RGS19, KIF18B, SLC25A39, PAQR4, PPM1G, SNAPC2, PUSL1, WDCP, SF3B4, SNRNP70,
SLX9, KCTD5, TUBA1C, IPO4, TEDC2, YKT6, VPS4A, TRIP10, ZC3H18, ANP32A, KLC2, EIF3G, CCDC124, ARHGEF1, R3HDM4, ORAI1, TOMM40, TRMT2A, TYMS, RP11-573D15.1, DYNC2I2, RP11-12M9.3, RAB15, SSRP1, FBXL6,
MLF2, REXO1, MRPS34, RALY, MBD1, ELAC2, SCYL1, CTB-60B18.23, RPS2, SORBS3, HSPBP1, CFL1, TAOK2, LINC00265-2P, AC020983.5, CEP85, MAP7D1, PHLDB3, DUS1L, PPIF, FTSJ3, POLD2, CSK, RP11-475I24.9, HEXIM1,
PUS1, MBD3, MLST8, REXO4, NPRL3, ALOXE3, TMEM109, LRRC20, EDC4, THAP4, CTC-428G20.1, ZFPM1, POLM, AC090283.3, RNF26, R3HCC1, MRPL10, VAC14, TRADD, FLII, RANGAP1, CHCHD6, CCT7, TIMM44, SDHAF1,
FHL3, ADM5, DDX41, RRP12, EHD1, CLEC11A, ALDH16A1, DDX54, SH3GL1, MYBBP1A, SLC9A1, DDX39B, MTA1, POLR3H, AC017104.4, EMP3, C1orf159, KIF2C, SNF8, CSNK1G2, TMEM259, RP11-122G18.7, GPS2, MRTO4, RBPMS2P1

Transcription factor: E2F4 (E2F transcription factor 4)
